histone H2AXY142 kinase activity
Xenopus tropicalis, Gene Ontology annotations

Catalysis of the reaction: histone H2AX-tyrosine (position 142) + ATP = (histone H2AX-phosphotyrosine (position 142) + ADP. This reaction is the addition of a phosphate group to the serine residue at position 142 of histone variant H2AX.

Identifier: GO:0140801
Synonyms: gamma-H2AX-S142 kinase activity; histone H2AX-Y142 kinase activity; histone kinase activity (H2AX-Y142 specific)
Parent terms: is a protein tyrosine kinase activity; is a histone H2AX kinase activity
Aspect: molecular function
Evidence codes: IEA electronic annotation

Genes annotated directly (1):
- baz1b (bromodomain adjacent to zinc finger domain 1B): enables, IEA
